# BRD1 (bromodomain containing 1)

Organism: Homo sapiens
Source: RegNetwork

Targets (3):
- CEP126 (centrosomal protein 126)
- FEZ1 (fasciculation and elongation protein zeta 1)
- VIM (vimentin)
